Set: Nutritional deficiency, NEC_Skeletal Myocyte_GSE1776
Species: Homo sapiens
Database: Harmonizome dataset GEO Signatures of Differentially Expressed Genes for Diseases
Study: GSE1776
Link: http://www.ncbi.nlm.nih.gov/geo/query/acc.cgi?acc=GSE1776
Set type: disease perturbation
Association: gene-disease associations by differential expression of gene following disease perturbation
Measurement: gene expression by microarray

Increased expression (300):
SLC3A2, ASNS, PSAT1, SLC7A5, PHGDH, GPT2, MTHFD2, FGF21, PHF10, ID3, CA6, PSPH, EIF4EBP1, MYH2, MYH7, DDIT3, LARS1, PVALB, SARS1, RPS19, P2RX3, VASH2, STBD1, CHAC1, HSPE1,
MYH8, PCK2, AARS1, PLCL2, TRIB3, TARS1, CYB5R1, RPL23, HSPD1, EMB, ARPC5L, C22orf15, TMEM120B, NUPR1, LPL, RALY, ATP1B2, STEAP1, EPHX1, FTSJ3, SCARA5, MYC, NUP210, RPL4, ANKRD2,
F12, DHRS7, FHL1, ACTN2, RNASET2, PYCR1, GHITM, PHYHD1, SRM, EXTL1, GTPBP2, MTO1, NARS1, ATP5MF-PTCD1, COL14A1, DERL1, GDF15, GFER, SHMT2, ATF5, CSRP3, FGFBP1, PMP22, SAT1, EPRS1,
RPS8, PSMG4, CRELD1, TM6SF1, CCND2, RPL3, ATF3, POLE4, MRPL12, WDR75, IARS1, IMP3, OXNAD1, SLC39A7, MAT2A, RANBP1, SLC25A33, HDAC11, PPARGC1B, SESN2, RCC2, RHBDD1, KRTCAP2, PLA2G2C, BCL2L11,
COX6A2, TIMM10, LMAN1L, RPL22, TNKS2, AGPAT3, RPL6, HERPUD1, DPAGT1, ANGPTL6, MRPS35, EEF1G, SAP30, MYBBP1A, WARS1, WDR74, XPOT, RPS7, RPS17, ZFP28, TMEM214, HSPA5, BCAT1, ATP5MC1, CCDC86,
JAGN1, FMO1, SLC1A4, MIF, CPSF4, C1QBP, RRP9, HLCS, RMND1, PRKCI, MRPL4, PRPF19, HAX1, PIM1, TXN2, NOP2, MLYCD, CIRSR, GARS1, GBP6, RRP12, CTH, PCDH18, CCDC107, IER2,
ERO1A, TBPL1, EEF1B2, IPO4, NHP2, PARM1, HINT2, MYCN, ATAD3A, SLC16A1, COL22A1, KISS1R, CASP4, POLR1C, PITPNM2, ZNF639, NOP14, RPL13A, SOWAHC, NOTCH1, MIB2, HMBOX1, GLUL, RPL18, NRAP,
RNF185, MRPL16, ATP5MC2, HSPA9, DERL3, MFNG, HTRA1, RPS28, MRPS18B, IGF2R, RICTOR, SCRN2, AGAP1, VLDLR, HSPH1, AOC3, GSG1, NOP58, CDHR1, PHB2, SLC25A39, UGGT2, SMS, RPL35A, RPL12,
CCL11, NFKBIL1, FKBPL, OSBPL2, PAX8, PI16, ATM, GABRR2, PFN3, FKBP2, SLC47A1, NTF3, GPD2, RPS3, FNDC10, SPG21, FAU, RPL8, DCN, NPM1, USP2, MANF, WDFY2, ALDH18A1, MSI2,
EPS8L1, LUM, ADH7, PABPC4, EIF3F, HCST, SRXN1, DDX39B, ARHGAP20, MCRIP2, METTL1, VARS1, SIRPA, TAF10, RARS1, RPS27A, COX8A, UGT8, SPHK2, MRPS34, PLK2, RPL21, EIF3C, SLC17A6, DRC3,
TADA2B, SLC24A3, KLHDC3, POLDIP2, SLC25A42, FKBP4, CD96, GINS4, HSF1, ADRB2, PLA2G12A, MMP8, TIMM8A, EIF4B, BTG2, ZNF622, RRS1, EIF3G, VDAC3, BAALC, ZDHHC4, POLD2, SNRNP70, ESYT1, CYP27B1,
EMC6, BAX, BCLAF1, TOP3A, NDUFB10, CEBPG, FBXL6, PTPRM, ACOX2, TCOF1, LMOD2, RABGAP1, CA13, B3GNT4, TCEA2, RAB37, BLNK, PLBD1, DDRGK1, CRYZL1, BCL7C, ELP3, SLC2A4, ALPK2, PLCG1

Decreased expression (300):
CRIP1, TAGLN, MGP, COMMD9, MVK, ZFAND2B, COL1A1, PREB, METRNL, TSPAN1, BBS2, SEC13, BMS1, CLIC3, FBLN5, TIMP1, SMPDL3A, CSRP2, SLCO3A1, ACTC1, PMEPA1, CD9, GSS, CARNS1, RTKN,
BARX2, RFTN2, PADI2, EFEMP2, POSTN, KCNIP4, CNN2, CIB1, COL4A1, CSDC2, MEF2D, WNT10A, SLIT2, FSTL1, OCEL1, PDGFRB, ADSS1, LTBP2, STK25, CUL7, PCOLCE, MICAL1, GAMT, PTH1R, NEDD8,
RFLNB, PDLIM4, PLXNB2, FBXO6, DBNDD2, PKM, NPC2, ITGB5, CAVIN3, C19orf53, ACOT7, SFRP2, CRLF1, UFC1, NAGK, TNC, CHCHD7, YIF1A, TREX2, BGN, PORCN, EGR2, SQLE, NUBP2, ANXA11,
TSC22D1, STMN2, FLNA, PAN2, GPI, MSLN, ADAMTS4, FJX1, APOBEC2, NARF, OLFML3, PRDM9, UNC5B, GDF5, DDB1, FST, S100A13, MYOZ2, MARVELD1, BUB1B, NEK8, EPHB2, FLOT1, PRPSAP1, S100A16,
CKB, PKIG, CCN4, ETS2, COL4A2, GRK4, CNNM1, ACTG1, EMP3, SELENOH, KCNJ12, UXT, FANCG, LOX, CKM, CLIC1, MFAP5, PSTPIP1, SLC39A14, SUSD6, CDH15, AQP5, RASA3, TSPAN32, ATXN10,
NUDT14, EBP, RRM2, TAF11, TUSC3, RFWD3, CTSW, PACSIN1, SPCS3, SH3BP4, DHCR24, BAIAP2L1, CRTAP, CIB2, MYL2, TEN1, COMMD2, EPB41L5, MYL9, PIGU, CDK5RAP3, ASL, GPX1, STAM2, NEK9,
MARCHF2, XIRP1, MYO9B, CLK3, TLE2, ITPR3, TECPR1, COX7A1, SLC4A1, FYCO1, STX4, CACFD1, SDHAF4, ANXA6, COPS5, KATNB1, KLHDC8A, NDUFA8, RFC3, PDLIM7, PALD1, EDC4, TNNT2, SELENOK, SNAPC3,
FAM50A, MAFK, IGFBP2, S100A4, EVI5, NBEAL2, PSMD13, REX1BD, GPX3, PRADC1, GFI1B, GRHPR, UBXN2A, ZNF316, GRK5, TUBB, SLC35D1, DTX2, GSTM3, ARPC5, CCN2, BOK, PAFAH1B3, H2BC17, CBR1,
AQP1, HTR2B, TMEM216, B4GALNT1, UBR4, ANLN, SRSF9, PGAM1, SAP30L, FIG4, ZBTB1, PHIP, SLC15A4, PHTF2, CAV3, GPR37, MRAS, MARK3, SPARC, MEMO1, CDC37, ZDHHC16, INA, ARL6IP4, PARVA,
RD3, PTGIS, BORCS7, HDAC5, PYGM, NSDHL, BLMH, PSMF1, CST6, LDHA, KRT14, MVP, MTDH, TMEFF1, CAPG, SERPINE1, TUBA1A, NFATC4, ENO3, PALS2, LOXL3, PDLIM1, ZAP70, GBA1, PTPN21,
HELLS, TRAF2, CACNB3, MMD, RAB38, SRPX2, RAB34, CBR3, COLEC12, DDT, DHX58, ATP6V1F, KDM3B, UAP1L1, ABCA3, FBXW7, TDRD7, PLEKHG5, ECH1, NIBAN2, ARPC1B, PLAAT3, MPI, TIMM50, PLA1A,
LAMB3, RAPGEF3, PON3, ST6GALNAC4, RNH1, CTSD, FCHO1, S100A10, NCKAP1, PNP, MAPRE3, PSME1, TSG101, CYP51A1, RBBP8, KDM1A, EVL, FAM20B, RRAD, GALK1, RNPEPL1, SPRY1, TESC, FGFRL1, FAAP20
